Organism: Bos taurus
Source: Gene Ontology annotations
Aspect: molecular function
Evidence codes: IEA electronic annotation

Genes annotated directly (1):
- SLC17A9 (solute carrier family 17 member 9): enables, IEA

GO term: purine nucleotide uniporter activity
Catalysis of the active transport of purine nucleotides across a membrane by a mechanism involving conformational change, where energy for active transport is derived from membrane potential if the solute is charged.
Identifier: GO:0160042
Parent terms: is a purine nucleotide transmembrane transporter activity; is a membrane potential driven uniporter activity
